regulation of axon regeneration
Homo sapiens, miEAA, miRPathDB GO Biological process mature

microRNAs (6):
- hsa-miR-9-5p
- hsa-miR-206
- hsa-miR-145-5p
- hsa-miR-128-3p
- hsa-miR-1257
- hsa-miR-34a-3p
